Organism: Danio rerio
Source: Alliance of Genome Resources disease annotations
Evidence codes: IEA electronic annotation

Associated genes (1):
- il1fma (interleukin-1 family member A): marker via orthology, IEA based on IL1RN (Hsa)

Disease: blepharitis
An eyelid disease that is characterized by often chronic inflammation of the eyelid, generally the part where eyelashes grow.
Identifier: DOID:9423
Synonyms: blepharitides
Parent terms: is a eyelid disease
